Gene set: histone acetylation (GO:0016573)
Species: Drosophila melanogaster
Database: FlyEnrichr library GO Biological Process GeneRIF Predicted zscore
Set type: genes predicted for the term from their co-expression with genes already linked to it

Genes (87):
- E(bx) (Enhancer of bithorax)
- Tsc1 (Tsc1)
- mbt (mushroom bodies tiny)
- Jarid2 (Jumonji, AT rich interactive domain 2)
- asp (abnormal spindle)
- Spt6 (Spt6)
- H (Hairless)
- Mi-2 (Mi-2)
- hop (hopscotch)
- Sas-4 (Spindle assembly abnormal 4)
- Rox8 (Rox8)
- Polr2A (RNA polymerase II subunit A)
- enok (enoki mushroom)
- rno (rhinoceros)
- Pcl (Polycomblike)
- kis (kismet)
- zld (zelda)
- dom (domino)
- pzg (putzig)
- smg (smaug)
- woc (without children)
- wisp (wispy)
- da (daughterless)
- dco (discs overgrown)
- Scm (Sex comb on midleg)
- G9a (G9a)
- Hmr (Hybrid male rescue)
- chif (chiffon)
- Kdm5 (Lysine demethylase 5)
- skd (skuld)
- lola (longitudinals lacking)
- bin3 (bicoid-interacting protein 3)
- dx (deltex)
- polybromo (polybromo)
- E23 (Early gene at 23)
- btz (barentsz)
- srl (spargel)
- mod(mdg4) (modifier of mdg4)
- Set8 (SET domain containing 8)
- rictor (rapamycin-insensitive companion of Tor)
- yem (yemanuclein)
- CTCF (CTCF)
- hang (hangover)
- mus101 (mutagen-sensitive 101)
- ago (archipelago)
- Rok (Rho kinase)
- CoRest (CoRest)
- ovo (ovo)
- Capr (Caprin)
- Chd1 (Chromodomain-helicase-DNA-binding protein 1)
- CycE (Cyclin E)
- Tudor-SN (Tudor staphylococcal nuclease)
- osa (osa)
- dup (double parked)
- rig (rigor mortis)
- drosha (drosha)
- ADD1 (ADD domain-containing protein 1)
- east (enhanced adult sensory threshold)
- Top1 (Topoisomerase 1)
- Sec16 (Secretory 16)
- Bap170 (Brahma associated protein 170kD)
- Acf (ATP-dependent chromatin assembly factor large subunit)
- Blm (Bloom syndrome helicase)
- Girdin (girdin)
- Sfmbt (Scm-related gene containing four mbt domains)
- Su(z)12 (Su(z)12)
- fs(1)h (female sterile (1) homeotic)
- Cp190 (Centrosomal protein 190kD)
- Ranbp21 (Ranbp21)
- mnb (minibrain)
- lin (lines)
- elg1 (enhanced level of genomic instability 1)
- BRWD3 (BRWD3)
- raptor (raptor)
- msl-1 (male-specific lethal 1)
- Nup358 (Nucleoporin 358kD)
- Chro (Chromator)
- nito (spenito)
- Gug (Grunge)
- mask (multiple ankyrin repeats single KH domain)
- Cenp-C (Centromeric protein-C)
- gwl (greatwall)
- Rbf (Retinoblastoma-family protein)
- slpr (slipper)
- Nup153 (Nucleoporin 153kD)
- Tlk (Tousled-like kinase)
- Mgtor (Megator)
